Organism: Homo sapiens
Source: miEAA, MNDR precursor

microRNAs (72):
- hsa-let-7e
- hsa-mir-1-1
- hsa-mir-1-2
- hsa-mir-100
- hsa-mir-10b
- hsa-mir-1180
- hsa-mir-122
- hsa-mir-1236
- hsa-mir-1247
- hsa-mir-125b-1
- hsa-mir-125b-2
- hsa-mir-126
- hsa-mir-127
- hsa-mir-1287
- hsa-mir-129-1
- hsa-mir-129-2
- hsa-mir-130a
- hsa-mir-133b
- hsa-mir-138-1
- hsa-mir-138-2
- hsa-mir-141
- hsa-mir-144
- hsa-mir-146a
- hsa-mir-146b
- hsa-mir-151a
- hsa-mir-151b
- hsa-mir-154
- hsa-mir-155
- hsa-mir-181a-1
- hsa-mir-183
- hsa-mir-191
- hsa-mir-197
- hsa-mir-199b
- hsa-mir-19a
- hsa-mir-200a
- hsa-mir-200b
- hsa-mir-200c
- hsa-mir-21
- hsa-mir-221
- hsa-mir-222
- hsa-mir-224
- hsa-mir-25
- hsa-mir-302b
- hsa-mir-30d
- hsa-mir-31
- hsa-mir-323a
- hsa-mir-328
- hsa-mir-370
- hsa-mir-371a
- hsa-mir-375
- hsa-mir-486-1
- hsa-mir-511
- hsa-mir-545
- hsa-mir-551b
- hsa-mir-582
- hsa-mir-589
- hsa-mir-600
- hsa-mir-611
- hsa-mir-619
- hsa-mir-627
- hsa-mir-635
- hsa-mir-641
- hsa-mir-654
- hsa-mir-662
- hsa-mir-7-1
- hsa-mir-7-2
- hsa-mir-7-3
- hsa-mir-769
- hsa-mir-9-1
- hsa-mir-92a-1
- hsa-mir-92a-2
- hsa-mir-935

microRNA set: Thyroid neoplasms
